Organism: Mus musculus
Source: Mouse Genome Informatics, Mammalian Phenotype annotations of single-gene genotypes

Genes whose perturbation gives this phenotype (9):
- Hormad1 (HORMA domain containing 1): Hormad1<tm1Atot>/Hormad1<tm1Atot> PMID:21478856; Hormad1<tm1.2Atot>/Hormad1<tm1.2Atot> PMID:21478856
- Clspn (claspin): Clspn<tm1(KOMP)Vlcg>/Clspn<+> PMID:36240068
- Zar1l (zygote arrest 1-like): Zar1l<em1Hyfn>/Zar1l<em1Hyfn> PMID:31598710
- Zar1 (zygote arrest 1): Zar1<em1Hyfn>/Zar1<em1Hyfn> PMID:31598710
- Vrk1 (vaccinia related kinase 1): Vrk1<Gt(RRR178)Byg>/Vrk1<Gt(RRR178)Byg> PMID:21277975
- Lsm14b (LSM family member 14B): Lsm14b<tm1a(KOMP)Mbp>/Lsm14b<tm1a(KOMP)Mbp> PMID:37083226
- Cenpv (centromere protein V): Cenpv<tm1d(EUCOMM)Hmgu>/Cenpv<tm1d(EUCOMM)Hmgu> PMID:34764261
- Meikin (meiotic kinetochore factor): Meikin<tm1Yow>/Meikin<tm1Yow> PMID:25533956
- Fmn2 (formin 2): Fmn2<tm1Led>/Fmn2<tm1Led> PMID:12447394

Phenotype: impaired polar body extrusion
impaired or reduced function of the cell cycle process in which two small cells are generated, as byproducts destined to degenerate, as a result of the first and second meiotic divisions of a primary oocyte during its development to a mature ovum
Identifier: MP:0014443
Synonyms: reduced polar body extrusion after meiotic divisions
Parent terms: is a abnormal polar body extrusion
